# PMC3189169__F1

Organism: Homo sapiens
Source: Harmonizome dataset PFOCR Pathway Figure Associations 2023
Set type: pathway

Toll-like receptor (TLR) and type I interferon (IFN) signaling pathways (Pathway Figure Optical Character Recognition, )

Genes (15):
- IRF9 (interferon regulatory factor 9)
- TLR3 (toll like receptor 3)
- IRF3 (interferon regulatory factor 3)
- IFNA8 (interferon alpha 8)
- TBK1 (TANK binding kinase 1)
- TRAF3 (TNF receptor associated factor 3)
- STAT2 (signal transducer and activator of transcription 2)
- TYK2 (tyrosine kinase 2)
- STAT1 (signal transducer and activator of transcription 1)
- TLR7 (toll like receptor 7)
- ABR (ABR activator of RhoGEF and GTPase)
- TLR8 (toll like receptor 8)
- JAK1 (Janus kinase 1)
- TLR9 (toll like receptor 9)
- MYD88 (MYD88 innate immune signal transduction adaptor)

Study: PMC3189169
Link: https://pfocr.wikipathways.org/figures/PMC3189169__F1.html
